HLF (HLF transcription factor, PAR bZIP family member)
Homo sapiens, ChEA3 tissue library, muscle

Content: genes co-expressed with the factor in samples of this tissue

Co-expressed genes (300):
PER3, THRB, NR3C2, MTMR10, SORBS1, LONRF2, CPEB3, GHR, BCL2, PPM1A, CIPC, TXLNB, PCBD2, KAT2B, ADCY2, MYOT, SYNPO2, SVIL, TBX15, MTUS1, NFIA, FHL1, SATB1, MYPN, LMOD2,
ATP1A2, CACNA1S, CEP68, AMPD1, TRDN, MYBPC1, STAT5B, PLA2G4C, USP13, PRKCQ, PPP2R3A, LMOD3, LRRC2, C1orf21, SMARCA2, SETBP1, EZH1, FOXN3, RNF144B, DCAF6, MPP7, MYOM2, BICRAL, KBTBD12, PATJ,
CAMK2G, FBXO40, ZYG11B, N4BP2L1, RCOR3, EPM2A, DAPK2, ESR1, FEM1A, CLASP2, KIAA0408, SYNM, GPHN, AC013461.1, TMCC1, NRAP, NR1D2, CEP85, HMCN2, SOS2, CASQ1, ASB14, PRKN, NEU3, TAPT1,
MYOZ1, LIMCH1, C10orf71, NDUFS1, ZBTB44, ANKRD39, AFF1, KIF1B, VWA8, KPNA4, GIMAP8, DTNA, ASB8, CLIC5, KLHL31, SESN1, ZNF25, ANKRD40, REV1, FAF1, DGLUCY, UBE2G1, PYGM, RBFOX1, EXOC6,
FYCO1, CACNA2D3, PER2, MBNL1, RPS6KA3, CLCN4, UBR3, JPH1, SFMBT1, GPD1L, FSD2, GIMAP4, GIMAP5, ZFP3, ZNF41, TACC2, PTPN3, ACSS1, VSIG10, PFKM, KLHL33, RPP14, TBC1D4, GTF2IRD2B, EIF4E3,
XK, PLCL1, ANKRD23, PPARA, COQ7, ALDH1L1, EEPD1, PKIA, DIS3L, USP25, GCFC2, COQ8A, SPARCL1, EEF2K, PDLIM3, WWP1, RPL3L, PPP1R3A, SLC7A2, KALRN, ASB4, TMLHE, ASB11, UBE2D4, CUL4A,
HOMER2, MTMR3, VAPB, AKAP1, SAR1B, ENAM, CAMK2A, KLHDC1, KLHL27, EPHB1, RORC, SGCG, ART3, LRRC39, PAIP2B, ADHFE1, CRY2, C22orf39, CA3, CD38, DOP1B, NXPE3, ANO5, LGALSL, TRMT2B,
HJV, PDE4DIP, FBXL17, TENT5C, RAF1, GIMAP6, TTLL11, CAB39, SRL, CAND2, ECHDC2, ACADL, USP24, RPUSD4, DIP2C, HSDL2, PFKFB1, BOLL, ASB15, MBP, KANSL3, ALDH5A1, B3GALNT2, SMYD4, CCSER2,
DPP8, KLF9, PRKAR2A, RRAGD, PHKB, DYM, DCAF8, OGDH, DEPTOR, CBX7, AKAP19, OSBPL1A, FXR1, TMEM38A, SETD3, PYGO1, SLC9A2, TCEA3, CUL5, F8, PGM1, MMRN2, LYRM7, KPNA3, FHIP1A,
NUDT3, OSBPL11, NAA30, SIRT5, ETFDH, TNNT1, TXNIP, SCN4A, NMNAT3, ZNF33A, MYOZ3, FAM185A, RYR1, RMND5A, SLC2A4, APOBEC2, CNBP, FGGY, ANK1, PHKG1, EMCN, ACAT1, TEF, CMYA5, PADI2,
HSPA2, TPM3, MYLIP, DET1, SLC49A4, ZFYVE9, AHCYL2, SYNJ2BP, NRG4, PRKAA2, TDRD3, PTGR3, ZNF423, KIF1C, PPP3CB, MTERF4, TSPAN7, CD36, IL17D, PLCD4, GNAL, PARVB, SHE, GKAP1, PPIP5K1,
MIA2, MARF1, NOS1, AGL, FBXO34, ZXDA, ALDH6A1, PLCL2, APPL1, AQP4, ATP8A1, SLC25A12, PTPRB, CLTCL1, EYA4, DIPK2B, ACSS2, CLCN1, CAP2, USP38, MSS51, TMOD4, SEMA6C, ACADSB, PCMTD1
